Organism: Homo sapiens
Source: miEAA, miRPathDB GO Biological process mature

microRNAs (56):
- hsa-miR-125b-5p
- hsa-miR-572
- hsa-miR-93-5p
- hsa-miR-17-5p
- hsa-miR-6885-5p
- hsa-miR-106a-5p
- hsa-miR-5003-5p
- hsa-miR-663a
- hsa-miR-4428
- hsa-miR-203a-5p
- hsa-miR-202-3p
- hsa-miR-6740-5p
- hsa-miR-223-3p
- hsa-miR-29a-3p
- hsa-miR-20a-5p
- hsa-miR-376c-3p
- hsa-miR-574-3p
- hsa-miR-92a-3p
- hsa-miR-185-5p
- hsa-miR-328-5p
- hsa-miR-106b-5p
- hsa-miR-182-5p
- hsa-miR-27a-3p
- hsa-miR-4447
- hsa-miR-96-5p
- hsa-miR-125a-5p
- hsa-let-7a-3p
- hsa-miR-152-3p
- hsa-miR-34a-5p
- hsa-miR-95-3p
- hsa-miR-3659
- hsa-miR-130b-3p
- hsa-miR-19a-3p
- hsa-miR-148a-3p
- hsa-miR-449a
- hsa-miR-92b-3p
- hsa-miR-212-3p
- hsa-miR-34c-5p
- hsa-miR-519d-3p
- hsa-miR-6805-5p
- hsa-miR-20b-5p
- hsa-miR-25-3p
- hsa-miR-9-5p
- hsa-miR-4472
- hsa-miR-708-5p
- hsa-miR-6887-5p
- hsa-miR-19b-3p
- hsa-miR-363-3p
- hsa-miR-200c-3p
- hsa-miR-935
- hsa-miR-30a-5p
- hsa-miR-6755-5p
- hsa-miR-98-5p
- hsa-miR-410-3p
- hsa-let-7b-5p
- hsa-miR-367-3p

microRNA set: mitotic G1 DNA damage checkpoint
